Organism: Homo sapiens
Source: Enrichr library ClinVar 2025
Set type: genes associated with a disease
Resource: https://www.ncbi.nlm.nih.gov/clinvar/

Genes (9):
- KBTBD13 (kelch repeat and BTB domain containing 13)
- KLHL40 (kelch like family member 40)
- TPM3 (tropomyosin 3)
- ACTA1 (actin alpha 1, skeletal muscle)
- KLHL41 (kelch like family member 41)
- MVK (mevalonate kinase)
- LMOD3 (leiomodin 3)
- CFL2 (cofilin 2)
- NEB (nebulin)

Gene list: NEMALINE MYOPATHY
